Disease: hearing loss, autosomal dominant 79
Species: Homo sapiens
Database: GenCC gene-disease validity submissions
Identifier: MONDO:0033668

Genes (1):
- SCD5 (stearoyl-CoA desaturase 5): limited (unknown, Labcorp Genetics (formerly Invitae)) PMID:27288323 PMID:31972369; limited (autosomal dominant, PanelApp Australia) PMID:31972369
